Compound: Rivoceranib
Species: Homo sapiens
Database: Probes & Drugs

Targets (6):
- RET (ret proto-oncogene): inhibitor; biochemical pActivity 7.89
- KDR (kinase insert domain receptor): inhibitor; biochemical pActivity 9.0; drug target
- KIT (KIT proto-oncogene, receptor tyrosine kinase): inhibitor; biochemical pActivity 6.37
- MAP3K20 (mitogen-activated protein kinase kinase kinase 20): biochemical pActivity 5.32
- RIPK3 (receptor interacting serine/threonine kinase 3): biochemical pActivity 5.62
- CSK (C-terminal Src kinase): inhibitor; biochemical pActivity 6.28
